Abnormal parathyroid morphology
Homo sapiens, Human Phenotype Ontology gene annotations

A structural abnormality of the parathyroid gland.

Identifier: HP:0011766
Synonyms: Abnormality of the parathyroid morphology
Parent terms: is a Abnormality of the parathyroid gland
Child terms with annotated genes: Parathyroid hyperplasia (8); Parathyroid dysgenesis (4); Neoplasm of the parathyroid gland (18)

Genes with this phenotype in their diseases (1):
- CDC73 (cell division cycle 73): Parathyroid carcinoma (ORPHA:143, very frequent); Hyperparathyroidism-jaw tumor syndrome (ORPHA:99880, very frequent)

Further genes annotated to more specific terms (21):
- CASR (calcium sensing receptor)
- CDKN1B (cyclin dependent kinase inhibitor 1B)
- CDKN2B (cyclin dependent kinase inhibitor 2B)
- CHD7 (chromodomain helicase DNA binding protein 7)
- CLCNKB (chloride voltage-gated channel Kb)
- FLCN (folliculin)
- GATA3 (GATA binding protein 3)
- GCM2 (GCM transcription factor 2)
- IDH1 (isocitrate dehydrogenase (NADP(+)) 1)
- IDH2 (isocitrate dehydrogenase (NADP(+)) 2)
- IFNG (interferon gamma)
- KL (klotho)
- MEN1 (menin 1)
- NF1 (neurofibromin 1)
- PRDM10 (PR/SET domain 10)
- RET (ret proto-oncogene)
- SLC12A3 (solute carrier family 12 member 3)
- TBX1 (T-box transcription factor 1)
- TSC1 (TSC complex subunit 1)
- TSC2 (TSC complex subunit 2)
- ZFX (zinc finger protein X-linked)
